Organism: Homo sapiens
Source: Harmonizome dataset GeneSigDB Published Gene Signatures
Set type: PubMedID
Association: gene-PubMedID associations by PubMedID of publication reporting gene signature
Measurement: association by data aggregation

Genes (45):
ADORA3 AQP9 BMP1 C3 CCR3 CMTM7 COL6A1 CSF2RB CSF2RBP1 CTSE CTSL EGR2 EPX F10 F5 FCER2 GALNT6 GRN HCK HGFAC IL21 IL33R IL4 ITGB2 KCNN4
LILRB3 LTB4R MAN2B1 MATK MSR1 NCF1 NCF4 NINJ1 OIT3 P2RX1 PDGFC POU3F1 PRG2 SERPINB2 SIGLEC10 SLC13A4 SLC15A4 SLC35H1 SPIC SYTL1

Gene set: 17060636-Table1
Study: PMID:17060636
Link: http://genesigdb.org/genesigdb/signaturedetail.jsp?signatureId=17060636-Table1
